cpl-1
Caenorhabditis elegans, WormEnrichr library PPI Hubs BioGRID 2018

Set type: interaction partners of the named gene

Genes (9):
uba-1, nepr-1, ZK849.1, rpn-2, mig-5, eif-3.D, scc-1, fars-3, dcr-1
